NONHSAG038417
Homo sapiens, miEAA, NPInter mature

microRNAs (26):
hsa-miR-129-5p, hsa-miR-155-3p, hsa-miR-15b-5p, hsa-miR-16-1-3p, hsa-miR-195-3p, hsa-miR-216a-3p, hsa-miR-223-3p, hsa-miR-296-3p, hsa-miR-3184-3p, hsa-miR-326, hsa-miR-330-3p, hsa-miR-374a-3p, hsa-miR-374b-3p, hsa-miR-376c-3p, hsa-miR-409-5p, hsa-miR-424-5p, hsa-miR-488-3p, hsa-miR-520c-3p, hsa-miR-520e-3p, hsa-miR-520f-3p, hsa-miR-532-3p, hsa-miR-582-3p, hsa-miR-665, hsa-miR-668-3p, hsa-miR-6835-3p,
hsa-miR-7-2-3p
